Phenotype: ventricular cardiac myofibril assembly
Species: Danio rerio
Database: ZFIN single-gene phenotypes, by affected structure or process
Description: The process whose specific outcome is the progression of the ventricular cardiac myofibril over time, from its formation to the mature structure. A cardiac myofibril is a myofibril specific to cardiac muscle cells.
Identifier: GO:0055005
Synonyms: ventricular heart myofibril development
Parent terms: is a cardiac myofibril assembly; part of ventricular cardiac muscle cell development
Aspect: biological process

Genes whose perturbation gives this phenotype (3):
- cmlc1 (cardiac myosin light chain-1): (process quality) WT + MO2-cmlc1 ZDB-PUB-090204-16
- tnnc1a (troponin C type 1a (slow)): (disrupted) tnnc1a<m656/m656> ZDB-PUB-101011-50
- ttn.2 (titin, tandem duplicate 2): (disrupted) ttn.2<m171/m171> (AB) ZDB-PUB-020122-5
